Pathway: Panitumumab Action Pathway
Species: Rattus norvegicus
Database: SMPDB, Enrichment Map gene sets
Identifier: SMP0000475
Note: members projected from human orthologs

Genes (1):
Egfr
